TCEANC2 (Homo sapiens): relations recorded in curated interaction databases

TCEANC2 interacts with AGTRAP (IntAct/BioGRID) [PMID 25416956]; ANKHD1 (IntAct/BioGRID) [PMID 28514442, 33961781]; ANKRD17 (IntAct/BioGRID) [PMID 28514442, 33961781]; APP (BioGRID) [PMID 21244100, 21832049]; ARIH1 (IntAct/BioGRID) [PMID 28514442, 33961781]; ARIH2 (BioGRID) [PMID 33961781]; ARK2N (IntAct/BioGRID) [PMID 28514442, 33961781]; ATG16L1 (BioGRID) [PMID 30196744]; CDC34 (IntAct/BioGRID) [PMID 28514442, 33961781]; CFH (BioGRID) [PMID 34943047]; CTR9 (IntAct/BioGRID) [PMID 28514442]; DCAF1 (IntAct/BioGRID) [PMID 28514442, 33961781]; DCAF16 (IntAct/BioGRID) [PMID 28514442, 33961781]; H1-4 (IntAct/BioGRID) [PMID 30021884]; HIF1A (IntAct/BioGRID) [PMID 26496610]; HTATSF1 (IntAct/BioGRID) [PMID 28514442, 33961781]; PHKA2 (IntAct/BioGRID) [PMID 28514442, 33961781]; PHKG2 (IntAct/BioGRID) [PMID 28514442]; PICK1 (IntAct/BioGRID) [PMID 32296183]; PPM1G (IntAct/BioGRID) [PMID 28514442]; RAD18 (IntAct/BioGRID) [PMID 28514442, 33961781]; SLC4A1AP (IntAct/BioGRID) [PMID 28514442, 33961781]; SNX27 (BioGRID) [PMID 34315543]; SPRING1 (BioGRID) [PMID 33961781]; SRPK2 (BioGRID) [PMID 26167880].
TCEANC2 interacts with TNIP1 (IntAct/BioGRID) [PMID 25416956, 31515488]; UBE2R2 (IntAct/BioGRID) [PMID 28514442, 33961781]; UBXN7 (IntAct/BioGRID) [PMID 28514442, 33961781]; WASHC2A (IntAct/BioGRID) [PMID 28514442]; WASHC4 (IntAct/BioGRID) [PMID 28514442, 33961781]; WDR70 (IntAct/BioGRID) [PMID 28514442, 33961781]; ZRANB1 (BioGRID) [PMID 35944360].